box H/ACA snoRNP assembly
Xenopus tropicalis, Gene Ontology annotations

The aggregation, arrangement and bonding together of proteins and a box H/ACA snoRNA to form a box H/ACA small nucleolar ribonucleoprotein (snoRNP) complex.

Identifier: GO:0000493
Synonyms: box H/ACA small nucleolar ribonucleoprotein complex assembly
Parent terms: is a small nucleolar ribonucleoprotein complex assembly
Aspect: biological process
Evidence codes: IBA biological aspect of ancestor; IEA electronic annotation

Genes annotated directly (2):
- naf1 (nuclear assembly factor 1 ribonucleoprotein): acts upstream of or within, IEA | involved in, IBA
- shq1 (SHQ1, H/ACA ribonucleoprotein assembly factor): acts upstream of or within, IEA | involved in, IBA
